Organism: Mus musculus
Source: Mouse Genome Informatics, Mammalian Phenotype annotations of single-gene genotypes

Genes whose perturbation gives this phenotype (14):
- Far2 (fatty acyl CoA reductase 2): Far2<em1Akih>/Far2<em1Akih> PMID:35238077
- Soat1 (sterol O-acyltransferase 1): Soat1<tm1Ishi>/Soat1<tm1Ishi> PMID:10777503
- Cidea (cell death-inducing DNA fragmentation factor, alpha subunit-like effector A): Cidea<tm1Pli>/Cidea<tm1Pli> PMID:24636991
- Gfra2 (glial cell line derived neurotrophic factor family receptor alpha 2): Gfra2<tm1Msa>/Gfra2<tm1Msa> PMID:10069331
- Nrtn (neurturin): Nrtn<tm1Jmi>/Nrtn<tm1Jmi> PMID:14507865
- Pltp (phospholipid transfer protein): Pltp<tm1Jia>/Pltp<tm1Jia> PMID:21514421
- Crsl: Crsl/Crsl<+> PMID:16207732
- Ctnnb1 (catenin beta 1): Ctnnb1<tm1(Nfkbia)Rsu>/Ctnnb1<+> PMID:11585809
- Traf3ip2 (TRAF3 interacting protein 2): Traf3ip2<tm1.1Lix>/Traf3ip2<tm1.1Lix> PMID:18624351
- Awat2 (acyl-CoA wax alcohol acyltransferase 2): Awat2<tm1.2Golc>/Awat2<tm1.2Golc> PMID:32851726; Awat2<tm1.2Golc>/Y PMID:32851726; Awat2<em1Akih>/Awat2<em1Akih> PMID:34113821
- Hsd3b6 (hydroxy-delta-5-steroid dehydrogenase, 3 beta- and steroid delta-isomerase 6): Hsd3b6<tm1.2Hokh>/Hsd3b6<tm1.2Hokh> PMID:37117756
- Aqp5 (aquaporin 5): Aqp5<em1Cya>/Aqp5<em1Cya> PMID:33013441
- Awat1 (acyl-CoA wax alcohol acyltransferase 1): Awat1<em1Akih>/Awat1<em1Akih> PMID:34113821
- Chd7 (chromodomain helicase DNA binding protein 7): Chd7<Whi>/Chd7<+> PMID:16207732; Chd7<Flo>/Chd7<+> PMID:16207732

Phenotype: dry eyes
absence of natural or normal moisture in the eye
Identifier: MP:0001337
Synonyms: xerophthalmia
Parent terms: is a abnormal eye physiology
